microRNA set: GO0070830 tight junction assembly
Species: Homo sapiens
Database: miEAA, miRWalk GO mature

microRNAs (57):
- hsa-miR-1-3p
- hsa-miR-106b-5p
- hsa-miR-122-5p
- hsa-miR-124-3p
- hsa-miR-125a-5p
- hsa-miR-130b-3p
- hsa-miR-132-3p
- hsa-miR-135a-5p
- hsa-miR-135b-5p
- hsa-miR-138-5p
- hsa-miR-145-5p
- hsa-miR-148a-3p
- hsa-miR-155-5p
- hsa-miR-15b-5p
- hsa-miR-16-5p
- hsa-miR-183-5p
- hsa-miR-186-5p
- hsa-miR-18a-3p
- hsa-miR-18a-5p
- hsa-miR-192-5p
- hsa-miR-193b-3p
- hsa-miR-197-3p
- hsa-miR-21-5p
- hsa-miR-210-3p
- hsa-miR-214-3p
- hsa-miR-215-5p
- hsa-miR-222-3p
- hsa-miR-25-3p
- hsa-miR-26b-5p
- hsa-miR-27a-3p
- hsa-miR-30a-5p
- hsa-miR-30b-5p
- hsa-miR-30c-5p
- hsa-miR-32-5p
- hsa-miR-320a-3p
- hsa-miR-320b
- hsa-miR-324-3p
- hsa-miR-331-3p
- hsa-miR-335-5p
- hsa-miR-342-3p
- hsa-miR-374b-5p
- hsa-miR-375-3p
- hsa-miR-483-3p
- hsa-miR-484
- hsa-miR-505-5p
- hsa-miR-548b-3p
- hsa-miR-595
- hsa-miR-7-5p
- hsa-miR-766-3p
- hsa-miR-769-5p
- hsa-miR-877-3p
- hsa-miR-9-3p
- hsa-miR-9-5p
- hsa-miR-92a-3p
- hsa-miR-93-3p
- hsa-miR-93-5p
- hsa-miR-96-5p
